GO term: ribonuclease P activity
Species: Rattus norvegicus
Database: Gene Ontology annotations
Description: Catalysis of the endonucleolytic cleavage of RNA, removing 5' extra nucleotides from tRNA precursor.
Identifier: GO:0004526
Synonyms: RNase P; tRNA 5' leader endonuclease activity
Parent terms: is a tRNA-specific ribonuclease activity; is a RNA endonuclease activity producing 5'-phosphomonoesters, hydrolytic mechanism
Aspect: molecular function
Evidence codes: IBA biological aspect of ancestor; IEA electronic annotation; ISO sequence orthology; ISS sequence or structural similarity

Genes annotated directly (13):
- Pop1 (POP1 ribonuclease P/MRP subunit): contributes to, IBA; IEA; ISO
- Pop4 (POP4 ribonuclease P/MRP subunit): contributes to, ISS; ISO
- Pop5 (POP5 ribonuclease P/MRP subunit): contributes to, IEA; ISO | enables, IEA; ISO
- Pop7 (POP7 ribonuclease P/MRP subunit): contributes to, ISO
- Prorp (protein only RNase P catalytic subunit): enables, IEA; ISS; IBA; ISO
- RNaseP_nuc: enables, IEA
- Rpp14 (ribonuclease P/MRP subunit p14): contributes to, ISO
- Rpp21 (ribonuclease P subunit p21): contributes to, ISO
- Rpp25 (ribonuclease P/MRP subunit p25): contributes to, ISS; IEA; ISO
- Rpp30 (ribonuclease P/MRP subunit p30): contributes to, IEA; ISO
- Rpp38 (ribonuclease P/MRP subunit p38): contributes to, IBA; IEA; ISO
- Rpp40 (ribonuclease P/MRP subunit p40): contributes to, IBA; ISO
- Rpph1 (ribonuclease P RNA component H1): enables, IEA
